Thalassemia
Homo sapiens, Enrichr library Rare Diseases AutoRIF Gene Lists

Set type: genes associated with a disease
Resource: https://amp.pharm.mssm.edu/geneshot/

Genes (106):
EGFR, TG, BAD, ADO, ASL, CA2, HBA2, ACE, FER, CD27, SCT, HBS1L, HBD, MTHFR, MYB, MSN, UGT1A1, RET, IDH1, ERFE, AHSP, G6PD, TMPRSS6, KCNN4, HP,
BCL11A, HLA-DRB1, ATR, GDF15, HAMP, C3, PTH, SCD, IDH2, GAN, CASP3, SARAF, TNF, CD4, GATA1, TF, TAT, CAD, ABO, ACD, FAS, TYR, ANG, RHO, HBG1,
H3-3A, MARCO, SLC4A1, POMC, PIEZO1, EFS, KLF1, EPO, ATRX, GPI, AGA, VIP, TP53, HBB, HBA1, PIGA, JAK2, CD36, HIRA, GSTM1, HMOX1, KIT, MECP2, BRAF, TFR2,
VDR, HBG2, HFE, HLA-A, RHD, MYC, GAA, FLT1, TLE5, POLE, SOX6, PGD, REN, TGFB1, SRI, MTOR, AFP, IL10, CD19, MGMT, ICAM1, TERT, CD34, HMGA2, CRP,
CD59, ITCH, PAH, BCR, DAXX, MSC
